# NILOTINIB

Organism: Homo sapiens
Source: Enrichr library DGIdb Drug Targets 2024
Set type: protein targets of a drug or compound
Resource: https://dgidb.org/

Genes (14):
ABCG2, ABI1, ABL1, BCR, CYP1A1, CYP3A4, DDR2, FLT3, GSTP1, KIT, NF1, PDGFRA, PDGFRB, UGT1A1
